Curated Gene Ontology annotations of one organism
Evidence codes: EXP inferred from experiment

extracellular region (cellular component, GO:0005576)
- P07496 (Bombolitin-5): located in, EXP PMID:2578459
- P10521 (Bombolitin-1): located in, EXP PMID:2578459
- P07493 (Bombolitin-2): located in, EXP PMID:2578459
- P07495 (Bombolitin-4): located in, EXP PMID:2578459
- P07494 (Bombolitin-3): located in, EXP PMID:2578459

Organism: Bombus pensylvanicus
